microRNA set: SMAD protein complex (GO:0071141)
Species: Rattus norvegicus
Database: miEAA, GO Annotations indirect mature

microRNAs (3):
- rno-miR-146a-5p
- rno-let-7d-3p
- rno-miR-29a-3p
